Organism: Homo sapiens
Source: Harmonizome dataset GAD Gene-Disease Associations
Set type: disease
Association: gene-disease associations curated from genetic association studies
Measurement: genetic association by data aggregation from genome-wide association and other genetic association studies

Genes (12):
- COL11A2 (collagen type XI alpha 2 chain)
- COL9A2 (collagen type IX alpha 2 chain)
- COL9A3 (collagen type IX alpha 3 chain)
- IGF1R (insulin like growth factor 1 receptor)
- IL1A (interleukin 1 alpha)
- IL1B (interleukin 1 beta)
- IL6 (interleukin 6)
- MMP1 (matrix metallopeptidase 1)
- MMP2 (matrix metallopeptidase 2)
- MMP3 (matrix metallopeptidase 3)
- MMP9 (matrix metallopeptidase 9)
- VDR (vitamin D receptor)

Gene list: spinal diseases
